microRNA set: KIAA1549
Species: Homo sapiens
Database: miEAA, NPInter mature

microRNAs (6):
- hsa-miR-128-3p
- hsa-miR-216a-3p
- hsa-miR-218-1-3p
- hsa-miR-27a-3p
- hsa-miR-27b-3p
- hsa-miR-3681-3p
